Organism: Homo sapiens
Source: Enrichr library Rummagene signatures
Set type: gene sets mined from supplementary tables of open-access papers
Resource: https://rummagene.com/

Labelled down (307):
BCL2L12, BDH2, C4A, C4B, C4B_2, CADPS2, CCN1, CD24, CDC6, CDK9, CEBPA, CES2, CFB, CFI, CHAF1A, CHMP4C, CHRFAM7A, CHRNA7, CILK1, CLCF1, CPM, CREB3L1, CRY2, CTDSP1, CTNND1,
CTSE, CXCL1, CXCL2, CXCL3, CYBA, CYP3A5, DAG1, DDX11, DDX11L8, DDX12P, DECR2, DIAPH1, DLG3, DNASE1, DNMBP, DOCK5, DOK7, DUSP16, DUSP22, DUSP4, E2F1, E2F3, EDN1, EGFR, EIF2AK3,
EIF4G1, ENC1, ENTPD8, EPHA1, EPHB4, EPN3, ERBB3, ESRP2, EZH2, F2RL1, FA2H, FBP1, FDXR, FGFRL1, FMO5, FOSL2, FOXC1, FRMD8, FRMD8P1, FZD5, GALNT6, GALNT7, GDF15, GFUS, GJB1,
GNG2, GPC1, GPR160, GPRC5A, GPRC5C, GPT, GSTA1, GSTA2, GSTA3, GSTA5, GULP1, GYS1, H1-0, H6PD, HAMP, HCFC1, HDAC11, HES6, HMGA1, HOMER3, HPD, HTR3A, HUNK, IDE, IL27RA,
IQGAP2, IRF5, ITGA6, ITGB6, ITPKA, ITPRID2, JUN, KANK2, KCNK15, KCNQ1, KIF1C, KLF4, KLF6, LAMP3, LARGE1, LGALS2, LGR4, LMO4, LNX2, LRG1, LRRK1, LRRN1, LSR, LTF, LYN,
MACC1, MAPK6, MARVELD3, MCCC1, MERTK, MET, MGAT5, MGLL, MICA, MICALL1, MICB, MLEC, MMP14, MPST, MSRA, MUC1, MYBBP1A, MYO1C, NEDD4, NEDD4L, NET1, NFATC1, NFE2L3, NFKB2, NGEF,
NHSL3, NOL6, NOSTRIN, NPAS2, NR5A2, NRG4, OASL, OCLN, ODAM, OGFRL1, ONECUT1, ORAI1, OSBPL3, OSMR, OTC, OTUD7B, OTX1, OVOL1, PACS1, PAQR7, PBLD, PDP1, PHETA1, PHYHD1, PIEZO1,
PIP5K1B, PIWIL4, PLA2G10, PLA2G1B, PLBD1, PLEK2, PMEL, POLD1, POLE4, POLR2H, POU2AF1, PPARD, PPM1J, PPRC1, PRKCSH, PROX1, PRR15, PRSS16, PSMB10, PSTPIP2, PTPRH, PYGL, RAB11FIP4, RAF1, RASEF,
RASGRP3, RBM38, RBPJ, RBPMS2, REEP6, RELB, RETSAT, RHOD, RHOU, RIMS3, RIPK3, RNASE1, RNF144B, RPS6KB2, RRAD, RTN4R, SAMHD1, SAV1, SECTM1, SEL1L3, SEMA4G, SERPINB1, SGK1, SH2D4A, SHANK2,
SIPA1, SKA3, SLC16A7, SLC19A1, SLC22A10, SLC22A25, SLC22A9, SLC25A15, SLC25A37, SLC26A9, SLC35E1, SLC41A1, SLC9A1, SMAD1, SMAD6, SMAGP, SMARCD1, SMARCD2, SMO, SMPDL3B, SNX33, SP100, SP110, SPATA13, SPRY1,
SPTBN5, SRPK1, SULT1A1, SULT1A2, SULT1A3, SULT1A4, TANC1, TARBP2, TBC1D16, TC2N, TCEA3, TCF3, TCIM, TCIRG1, TET3, TGIF2, TJP1, TK1, TLR3, TM4SF1, TMC7, TMCO4, TMEM102, TMEM97, TMPRSS2,
TNFRSF10A, TNFRSF10B, TNFRSF10C, TNFRSF10D, TNNI2, TPBG, TPD52L1, TPST2, TRABD, TRAF4, TRIM31, TRIM45, TRPM4, TSKU, TST, UBA7, UBD, USP54, VTN, VWA2, WDR77, WWC1, YAP1, YDJC, ZBTB16,
ZBTB7B, ZFHX3, ZFP36L1, ZMIZ2, ZNF704, ZNF710, ZYX

Gene list: PMC6547541-13059 2019 1713 MOESM2 ESM.xlsx-Eig DN-Unnamed 20
Study: PMC6547541
